Organism: Homo sapiens
Source: DISEASES (Jensen lab), knowledge channel; confidence from 1 to 5

Genes annotated directly: confidence 5, MedlinePlus | confidence 4, UniProtKB-KW (17):
- FKBP10 (FKBP prolyl isomerase 10)
- SP7 (Sp7 transcription factor)
- TMEM38B (transmembrane protein 38B)
- PPIB (peptidylprolyl isomerase B)
- TENT5A (terminal nucleotidyltransferase 5A)
- WNT1 (Wnt family member 1)
- IFITM5 (interferon induced transmembrane protein 5)
- CRTAP (cartilage associated protein)
- CREB3L1 (cAMP responsive element binding protein 3 like 1)
- COL1A2 (collagen type I alpha 2 chain)
- BMP1 (bone morphogenetic protein 1)
- COL1A1 (collagen type I alpha 1 chain)
- SPARC (secreted protein acidic and cysteine rich)
- SERPINH1 (serpin family H member 1)
- SERPINF1 (serpin family F member 1)
- P3H1 (prolyl 3-hydroxylase 1)
- MBTPS2 (membrane bound transcription factor peptidase, site 2)

Genes annotated directly: confidence 4, UniProtKB-KW (10):
- ANO5 (anoctamin 5)
- CCDC134 (coiled-coil domain containing 134)
- KDELR2 (KDEL endoplasmic reticulum protein retention receptor 2)
- LRP5 (LDL receptor related protein 5)
- MESD (mesoderm development LRP chaperone)
- P4HB (prolyl 4-hydroxylase subunit beta)
- PHLDB1 (pleckstrin homology like domain family B member 1)
- PLOD2 (procollagen-lysine,2-oxoglutarate 5-dioxygenase 2)
- SEC24D (SEC24 homolog D, COPII component)
- SPG7 (SPG7 matrix AAA peptidase subunit, paraplegin)

Term: ICD10:Q780
